Regulator (lncRNA or gene): LINC01170 (long independently transcribed non-coding RNA 1170)
Species: Homo sapiens
Database: LncTarD

Positively regulated targets (1):
- AKT1 (AKT serine/threonine kinase 1): Endometrial cancer, cell proliferation(+);cancer progression(+);apoptosis process(-); PMID 30610803
